# 15492251-Table1

Organism: Homo sapiens
Source: Harmonizome dataset GeneSigDB Published Gene Signatures
Set type: PubMedID
Association: gene-PubMedID associations by PubMedID of publication reporting gene signature
Measurement: association by data aggregation

Genes (37):
EGR3, IER2, KLF6, CXCL6, VEGFA, CCN2, CXCL8, SF1, ATF3, CBX4, BRCA1, CITED2, GDF15, HBEGF, HOXA1, CREB5, PDGFB, IL11, KLF10, TMEM184B, JUN, CXCL2, ETS2, CXCL1, LIF,
ZFP36L1, TSC22D1, JUNB, BHLHE40, PTHLH, ARHGAP35, EGR4, CCL20, IL24, FOS, BMP2, LHX1

Study: PMID:15492251
Link: http://genesigdb.org/genesigdb/signaturedetail.jsp?signatureId=15492251-Table1
